# PMC2721360__F2

Organism: Homo sapiens
Source: Harmonizome dataset PFOCR Pathway Figure Associations 2024
Set type: pathway
Association: protein-pathway associations extracted from figures in published literature
Measurement: association by literature curation

Colorectal cancer cells share the WNT pathway in response to growth suppression by APHS-mediated COX-2 inhibition (Pathway Figure Optical Character Recognition, )

Genes (18):
- AKT1 (AKT serine/threonine kinase 1)
- APC (APC regulator of Wnt signaling pathway)
- AXIN1 (axin 1)
- CTNNB1 (catenin beta 1)
- CTSD (cathepsin D)
- CTSO (cathepsin O)
- FHL2 (four and a half LIM domains 2)
- HIF1A (hypoxia inducible factor 1 subunit alpha)
- IGFBP3 (insulin like growth factor binding protein 3)
- ITGB4 (integrin subunit beta 4)
- MAP1A (microtubule associated protein 1A)
- MYC (MYC proto-oncogene, bHLH transcription factor)
- NFE2L2 (NFE2 like bZIP transcription factor 2)
- PRNP (prion protein (Kanno blood group))
- RARA (retinoic acid receptor alpha)
- SMAD4 (SMAD family member 4)
- TLE1 (TLE family member 1, transcriptional corepressor)
- WIF1 (Wnt inhibitory factor 1)

Study: PMC2721360
Link: https://pfocr.wikipathways.org/figures/PMC2721360__F2.html
